# Tachycardia

Organism: Homo sapiens
Source: DisGeNET, curated associations
Class: Finding

Associated genes (18):
- DRD2 (dopamine receptor D2): score 0.50; CTD; 2 papers
- AHR (aryl hydrocarbon receptor): score 0.30; CTD; 1 papers
- BCHE (butyrylcholinesterase): score 0.30; CTD; 1 papers
- GCG (glucagon): score 0.30; CTD; 1 papers
- GNAS (GNAS complex locus): score 0.30; CTD; 1 papers
- GNRH1 (gonadotropin releasing hormone 1): score 0.30; CTD; 1 papers
- HTR4 (5-hydroxytryptamine receptor 4): score 0.30; CTD; 1 papers
- INS (insulin): score 0.30; CTD; 1 papers
- KNG1 (kininogen 1): score 0.30; CTD; 1 papers
- LEP (leptin): score 0.30; CTD; 1 papers
- LHB (luteinizing hormone subunit beta): score 0.30; CTD; 1 papers
- RYR2 (ryanodine receptor 2): score 0.30; CTD; 1 papers
- SCT (secretin): score 0.30; CTD; 1 papers
- TNF (tumor necrosis factor): score 0.30; CTD; 1 papers
- TRH (thyrotropin releasing hormone): score 0.30; CTD; 1 papers
- VIP (vasoactive intestinal peptide): score 0.30; CTD; 1 papers
- VAV3 (vav guanine nucleotide exchange factor 3): score 0.30; CTD; 1 papers
- GAL (galanin and GMAP prepropeptide): score 0.30; CTD; 1 papers

UMLS: C0039231
